GOBP_REGULATION_OF_MUSCLE_CONTRACTION
Mus musculus, MSigDB 2026.2.Mm, GO biological process

regulation of muscle contraction

Exact source: GO:0006937

Members (183):
Smad7, Calm2, F2r, Chga, Sphk1, Map2k1, Adra1a, Scn10a, Adrb3, Cacnb1, Arhgap42, Pde4b, Rrad, Ada, Tacr3, Itga2, Sri, Cald1, Gsto1, Dsg2, Htr7, Slc9a1, Cacna1c, Bin1, Kcna1,
Mir448, Ccn2, Chrm3, Gja5, Pawr, Calm3, Akap9, Cttn, Chrnb4, Calca, Srf, Atp2b1, Ptger2, Tmem38b, Dlg1, Gata4, Myocd, Adra2b, Scn5a, Atp2a2, Gnas, Nppa, Dbn1, Dock5, Atp1b1,
Ctnna3, Dsp, Atp2a1, Cav1, Tnnt1, Dsc2, Dock4, Myh7, Oxt, Ptgs1, Adora2b, P2rx4, Myh7b, Hcn4, Edn1, Ryr2, Scn4a, Ank2, Calcrl, Cacna1s, Ehd3, Adra2c, Rem1, Tnni3, Fgf13,
Fkbp1a, Rgs2, Mylk, Rhoa, Ptafr, Cacng1, Pln, Ryr1, Grk2, Ace2, Trpv4, C3, Tacr1, Cacna1h, Prkg1, Nmu, Anxa6, Pkp2, Fkbp1b, Actn3, Tnnc2, Kcnma1, Grcc10, Agrn, Dmpk,
Edn3, Gucy1a1, Zdhhc21, Tnnt3, Adra2a, Kcnq1, Chrna3, P2rx1, Ghsr, Hdac4, Spx, Pde4d, Ucn, Tnnc1, Cacnb2, Atp1a2, Ghrl, Rangrf, Nkx2-5, Casq2, Strit1, Adcy10, Tnnt2, Oxgr1, Abat,
Tmem38a, Dmd, Gstm7, Cav3, Irag1, Pde5a, Lck, Myl3, Tacr2, Edn2, Eno1, Adora1, Adgrd1, Zc3h12a, Ptger3, Prok2, Fxyd1, Akap6, Slc8a3, Ins2, Kcnj2, Calm1, Tbxa2r, Slc8a1, Adra1b,
Flt1, Prkca, Adrb2, Setd3, Sod1, Oxtr, Tnni3k, Smtn, Jup, Arg2, Trpm4, Mylk2, Hsp90aa1, Npnt, Nr4a1, Shc1, Stub1, Kbtbd13, Ptgs2, Gper1, Ptger4, Stc1, Rnf207, Sumo1, Prkd1,
Ins1, Kit, Adrb1, Chrm2, Calhm5, Casq1, Bmp10, Atp1a1
